# translation repressor activity

Organism: Escherichia coli K-12
Source: Gene Ontology annotations
Aspect: molecular function
Evidence codes: IBA biological aspect of ancestor; IDA direct assay; IMP mutant phenotype

Antagonizes ribosome-mediated translation of mRNA into a polypeptide.

Genes annotated directly (3):
- hpf (ribosome hibernation-promoting factor): enables, IBA
- raiA (ribosome-associated inhibitor A): enables, IBA
- rplD (50S ribosomal subunit protein L4): enables, IMP PMID:13130133; IDA PMID:6996835

Further genes annotated to more specific terms (3):
rplT, rpsD, thrS

Identifier: GO:0030371
Parent terms: is a translation regulator activity
Child terms with annotated genes: mRNA regulatory element binding translation repressor activity (3)
